# Vaso-Occlusive Crisis

Organism: Homo sapiens
Source: Enrichr library DisGeNET
Set type: genes associated with a disease
Resource: https://www.disgenet.org

Genes (9):
- CSF3 (colony stimulating factor 3)
- TERT (telomerase reverse transcriptase)
- SELE (selectin E)
- CXCL1 (C-X-C motif chemokine ligand 1)
- SELL (selectin L)
- EDN1 (endothelin 1)
- CXCR2 (C-X-C motif chemokine receptor 2)
- SELP (selectin P)
- ITGA2B (integrin subunit alpha 2b)
